# inf2

Organism: Homo sapiens
Source: Harmonizome dataset GeneRIF Biological Term Annotations
Set type: biological term
Association: gene-biological term associations from literature-supported statements describing functions of genes
Measurement: association by literature curation

inverted formin, FH2 and WH2 domain containing. This gene represents a member of the formin family of proteins. It is considered a diaphanous formin due to the presence of a diaphanous inhibitory domain located at the N-terminus of the encoded protein. Studies of a similar mouse protein indicate that the protein encoded by this locus may function in polymerization and depolymerization of actin filaments. Mutations at this locus have been associated with focal segmental glomerulosclerosis 5.[provided by RefSeq, Aug 2010] (NCBI Entrez Gene Database, 64423)

Genes (3):
DIAPH2 INF2 RHOA
